Organism: Mus musculus
Source: Mouse Genome Informatics, Mammalian Phenotype annotations of single-gene genotypes

Genes whose perturbation gives this phenotype (1):
- Chd7 (chromodomain helicase DNA binding protein 7): Chd7<tm2a(EUCOMM)Wtsi>/Chd7<+> PMID:36232804

Phenotype: increased mammillothalamic tract size
greater size of the bundle of nerve fibers that projects from the mammillary body in the posterior hypothalamic region to the anterior nucleus of the thalamus
Identifier: MP:0012455
Synonyms: enlarged mammillothalamic axonal tract; increased  Vicq d'Azyr bundle size; increased mammillothalamic fasciculus size
Parent terms: is a abnormal mammillothalamic tract morphology
